Organism: Homo sapiens
Source: Harmonizome dataset DisGeNET Gene-Disease Associations
Set type: disease
Association: gene-disease associations curated from genetic association studies
Measurement: genetic association by data aggregation from genome-wide association and other genetic association studies

Genes (65):
ASH1L, KMT2D, SEMA3A, MAGEL2, MAT1A, ACVR1, SMOC1, KYNU, KRAS, HDAC8, MECP2, RNF112, GPC3, TASP1, ZNF148, CPAP, SOS1, EP300, SLCO5A1, PIGT, ATR, DHCR7, FLNA, HCFC1, TBC1D20,
PTPN11, FOXA2, PRODH, STAG2, DERL2, PIGA, MED12, RAF1, RECQL4, KCNMA1, TRPC5, BRCA1, SULF1, MYCN, CTU2, WNT5A, GSC, FTO, EDIL3, CEP63, HAAO, GLI2, RAB18, KDM6A, ENOSF1,
FGFR1, TNFRSF11A, PIK3CA, B3GAT3, LZTR1, CREBBP, RIT1, PIGN, ASXL1, ZEB2, CHD7, DACT1, DLK1, PIGV, FOXF1

Set: Congenital Malformation Syndrome
Link: https://www.disgenet.org/browser/0/1/0/C0495640
